# neurodevelopmental disorder with hypotonia and gross motor and speech delay

Organism: Homo sapiens
Source: GenCC gene-disease validity submissions

Genes (1):
- UBE4A (ubiquitination factor E4A): strong (autosomal recessive, Labcorp Genetics (formerly Invitae)) PMID:27431290 PMID:33420346; strong (autosomal recessive, G2P) PMID:33420346; strong (autosomal recessive, PanelApp Australia) PMID:33420346

Identifier: MONDO:0859207
